choroid layer
Mus musculus, Alliance of Genome Resources curated wild-type expression

Identifier: EMAPA:25087
Parent terms: part of optic choroid
Aspect: anatomical structure

Genes expressed here (2):
- Col4a1 (collagen, type IV, alpha 1): (TS26, immunohistochemistry) PMID:7678834; (TS23, immunohistochemistry) PMID:7678834
- Optn (optineurin): (TS28, northern) PMID:16569640
